# Prdm2 (PR domain containing 2, with ZNF domain)

Organism: Mus musculus
Source: DoRothEA, low-confidence levels D and E
Confidence scale: A (highest, curated) to E (lowest, predicted from motifs or co-expression)

Confidence E, positive mode of regulation (324):
Shprh, Mau2, Wasf1, Kmt2a, Arnt, Cpsf7, Vgll4, Braf, Ylpm1, Bdp1, Zfhx3, Zbtb34, Herc1, Thrap3, Bptf, Wdr19, Zbtb1, Marf1, Baz2a, Otud5, Zscan29, Csnk1g1, Gatad2b, Elf2, Helz,
Smg1, Atp5mc3, 2700049A03Rik, Ago2, Edc4, Akap11, Setd2, Mllt6, Ggnbp2, Csrnp2, Strip1, Mphosph8, Hectd4, Nfat5, Fbh1, Nsd3, Dido1, Pi4ka, Zfyve26, Nxf1, Irgq, Tmed8, Ccdc93, Ric1, Ncoa3,
Ubn2, Fam120b, Scaf11, Son, Akap13, Kif1b, Ubxn7, Srrm2, Lpin1, Map3k3, Zfp263, Syngap1, Med28, Zxdc, Scaf4, Vps13d, Cflar, Wac, Lrch3, Crebbp, Ep300, Uimc1, Chd6, Bclaf1, Phf2,
Setdb1, Dcp1a, Pikfyve, Atxn1, Acin1, Nemp1, Msi2, Zswim8, Nemf, Ddx6, Cdk12, Hif1an, Rbm33, Zfp128, Ino80d, Mdc1, Mbd1, Dcaf5, Eif4enif1, Med23, Uqcrq, Gemin4, Klhl36, Rpap2, Zfp445,
Uqcr11, Zfc3h1, Tbc1d20, Stat5b, Adnp, Lmtk2, Srrm1, Pom121, Prdm11, Arid1a, Brd10, Rc3h2, Brd2, Kmt2c, Atxn3, Prrc2b, Usp42, Rc3h1, Brd3, Nudcd3, Thumpd1, Asb1, Cox4i1, Cox7a2, Ubr5,
Ptar1, Cox8a, Cdk5rap2, Bicd2, Gosr1, Zfp78, Sacs, Pcm1, Sbno1, Tial1, Ddx17, Cramp1, Itpr3, Rnf217, Pafah1b1, Pigg, Cox6a1, Pum1, Vps13b, Wnk1, Ankrd11, Mmp14, Zfp383, Atxn1l, Ash1l,
Unkl, Zfp317, Tex10, Terf2ip, Mycbp2, Mcm3ap, Ago3, Ndufb7, Nol8, Zbtb5, Cherp, Cep295, Phf21a, Dyrk1a, Tut4, Mettl8, Arid1b, Kat6a, Ammecr1l, Rsrc2, Git2, Zc3h14, Prpf4b, Ctdsp2, Dicer1,
Socs7, Ankrd12, Smcr8, Chd2, Gpatch8, Casp2, Fubp1, Lrrk1, Ncbp3, Sltm, Mecp2, Rnmt, Snx27, Zfp655, Notch2, Rprd1b, Chd8, Sik3, Hivep1, Ndufs6, Phc3, Cox5b, Trim44, Rnf146, Cox5b-ps,
Ube3b, Mdn1, Btbd7, Zfp354c, Zfp644, Fer, Hdac4, Nek9, Patl1, Kidins220, Brd1, Edrf1, Btaf1, Rabgap1, Ipo9, Zbtb44, Khnyn, Mosmo, Mga, Ndel1, Celf1, Stk4, Zcchc8, Kmt5a, Kmt2e,
Scaf8, Rbbp5, Sf3b1, Cbl, Msl3, Resf1, Pcf11, Wipf2, Purb, Nipbl, Cep350, Cdk13, Zfp384, Atp5po, Myo5a, Ankrd17, Wdr26, Cldnd1, Golgb1, Asap1, Mapkbp1, Cnot4, Rbbp6, Cdkl5, Wdtc1,
Trafd1, Senp2, Sugp2, Nrf1, Smchd1, Mef2a, Usp22, Xpc, Ttbk2, Ehmt1, Dst, Kmt2d, Wdfy3, Phf20l1, Cnot2, Kdm2a, Bicral, Taf1, Ankfy1, Prkd3, Med17, Phf10, Spen, Prr14l, Usp47,
Zfp24, Ube4a, Trrap, Wdr37, Trim56, Zfp142, Ythdc1, Nr2c2, Rprd2, Atg2b, Pcnx1, Gpatch2l, Ankrd44, Zfp397, Fbxo11, Itsn2, Kdm5a, Bod1l, Crebrf, Bach2, Hivep2, Hp1bp3, Capn7, Smarcc2, Epg5,
Kdm3b, Aff1, Prrc2c, Jmy, Zfp791, Fam193a, Ice1, Rsbn1, Cox7b, Atox1, Ep400, Sart3, Maml1, Bcl2l11, Rubcn, Nfrkb, Ssh1, Krit1, Sp1, Klf7, Mllt10, Luzp1, Arhgef11, Zfp286
